mitotic cell cycle
Nakaseomyces glabratus CBS 138, Gene Ontology annotations

Progression through the phases of the mitotic cell cycle, the most common eukaryotic cell cycle, which canonically comprises four successive phases called G1, S, G2, and M and includes replication of the genome and the subsequent segregation of chromosomes into daughter cells. In some variant cell cycles nuclear replication or nuclear division may not be followed by cell division, or G1 and G2 phases may be absent.

Identifier: GO:0000278
Parent terms: is a cell cycle
Child terms with annotated genes: mitotic cell cycle process (110)
Aspect: biological process
Evidence codes: IEA electronic annotation; IMP mutant phenotype

Genes annotated directly (1):
- ABF1 (DNA-binding protein ABF1): acts upstream of or within, IMP PMID:34946988

Genes annotated directly: acts upstream of or within, IEA (4):
- CAGL0C03135g
- CAGL0F06963g
- CAGL0G02233g
- CAGL0M11924g

Further genes annotated to more specific terms (110):
- BMH1(B)
- CAGL0A00605g
- CAGL0A03256g
- CAGL0C00473g
- CAGL0C01903g
- CAGL0C02453g
- CAGL0D01716g
- CAGL0D01826g
- CAGL0D02596g
- CAGL0D02684g
- CAGL0D04466g
- CAGL0D04620g
- CAGL0D04642g
- CAGL0D04862g
- CAGL0E05720g
- CAGL0E06138g
- CAGL0E06182g
- CAGL0F00451g
- CAGL0F00517g
- CAGL0F00671g
- CAGL0F01397g
- CAGL0F04323g
- CAGL0F05797g
- CAGL0F07491g
- CAGL0G02211g
- CAGL0G03047g
- CAGL0G03399g
- CAGL0G03773g
- CAGL0G06666g
- CAGL0G07359g
- CAGL0G08470g
- CAGL0G09735g
- CAGL0G09801g
- CAGL0G09889g
- CAGL0G10065g
- CAGL0H02849g
- CAGL0H07535g
- CAGL0H09438g
- CAGL0H10516g
- CAGL0I02222g
- CAGL0I02288g
- CAGL0I02464g
- CAGL0I03410g
- CAGL0I03564g
- CAGL0I05544g
- CAGL0I06402g
- CAGL0I07029g
- CAGL0I08899g
- CAGL0I09064g
- CAGL0I09218g
- CAGL0I09504g
- CAGL0I09812g
- CAGL0J00693g
- CAGL0J04906g
- CAGL0J05346g
- CAGL0J06424g
- CAGL0J06512g
- CAGL0J07172g
- CAGL0J07216g
- CAGL0J08008g
- CAGL0J08030g
- CAGL0J08206g
- CAGL0J08822g
- CAGL0J08888g
- CAGL0J11638g
- CAGL0K00605g
- CAGL0K01815g
- CAGL0K02431g
- CAGL0K02783g
- CAGL0K03487g
- CAGL0K05643g
- CAGL0K05731g
- CAGL0K06325g
- CAGL0K08954g
- CAGL0K09570g
- CAGL0K11440g
- CAGL0L01749g
- CAGL0L03410g
- CAGL0L03454g
- CAGL0L04136g
- CAGL0L07348g
- CAGL0L07788g
- CAGL0L08338g
- CAGL0L09471g
- CAGL0L09823g
- CAGL0L10780g
- CAGL0L11198g
- CAGL0M07898g
- CAGL0M09559g
- CAGL0M11220g
- CAGL0M11396g
- CAGL0M11550g
- CAP2 (F-actin-capping protein subunit beta)
- CBF3D
- COF1 (cofilin)
- FKS1 (1,3-beta-D-glucan synthase)
- GCN2 (serine/threonine-protein kinase GCN2)
- HHT1 (histone H3)
- HHT2 (histone H3)
- HHT3
- KAR3 (Kar3p)
- RAD50 (MRX complex DNA-binding subunit)
- RAD53 (serine/threonine/tyrosine protein kinase RAD53)
- RFA1 (replication factor A subunit protein RFA1)
- RPN10 (proteasome regulatory particle base subunit RPN10)
- SKT5 (Skt5p)
- SWI6 (transcriptional regulator SWI6)
- TOP2 (DNA topoisomerase 2)
- TUB2 (beta-tubulin)
- VIP1 (inositol polyphosphate kinase VIP1)
